# sna (snail)

Organism: Drosophila melanogaster
Source: TFLink, small- and large-scale evidence

Targets (15):
CG43901 ci cnc dve esn eve Gpat4 grh Ptr rho sim toy wb wb-RB yki
